Relations of Homo sapiens DBF4 in curated interaction databases, through Pathway Commons

DBF4 interacts with BLMH (IntAct) [PMID 32814053]; BRCA1 (BioGRID) [PMID 22990118]; CDC7 (BIND/IntAct/DIP/BioGRID) [PMID 10373557, 10523313, 10846177, 12614612, 16899510, 16912045 and 9 more]; CDK2 (BioGRID) [PMID 10846177]; CHAF1A (IntAct) [PMID 16826239]; CHEK1 (BioGRID) [PMID 17276990]; CHRNA7 (IntAct) [PMID 32814053]; DAXX (BioGRID) [PMID 12968034]; DNA2 (BioGRID) [PMID 33961781]; E2F1 (BIND) [PMID 12808131]; EEF1A2 (IntAct/BioGRID) [PMID 28514442, 33961781]; GFAP (IntAct) [PMID 32814053]; HDGFL2 (IntAct/BioGRID) [PMID 28514442, 33961781]; HSPD1 (IntAct) [PMID 32814053]; LSM8 (BIND/IntAct/BioGRID) [PMID 15231747]; MCM2 (BioGRID) [PMID 10846177, 12614612, 18286467, 22540012]; MCM3 (BioGRID) [PMID 12614612]; MCM4 (BioGRID) [PMID 10846177, 12614612, 22540012]; MCM6 (BioGRID) [PMID 10846177, 22540012]; MCM7 (BioGRID) [PMID 10846177, 12614612, 22540012]; MCMBP (BioGRID) [PMID 22540012]; MEN1 (BIND/BioGRID) [PMID 15374998]; NME6 (IntAct/BioGRID) [PMID 28514442]; ORC1 (BioGRID) [PMID 12614612]; ORC2 (BioGRID) [PMID 12614612].
DBF4 interacts with ORC4 (BioGRID) [PMID 12614612]; ORC5 (BioGRID) [PMID 12614612]; ORC6 (BioGRID) [PMID 12614612]; PRKN (IntAct) [PMID 32814053]; PSIP1 (BioGRID) [PMID 23508102]; RAD18 (BioGRID) [PMID 24240236]; S100P (BioGRID) [PMID 33961781]; TAF1 (BIND) [PMID 12808131]; TARDBP (IntAct/BioGRID) [PMID 30021884]; XPO1 (BioGRID) [PMID 26673895].
DBF4 is in a complex with CDC7 (CORUM) [PMID 10523313].